microRNA set: endosomal transport
Species: Mus musculus
Database: miEAA, miRPathDB GO Biological process mature

microRNAs (3):
- mmu-miR-16-5p
- mmu-miR-1897-5p
- mmu-miR-378b
